RORC (RAR related orphan receptor C)
Homo sapiens, ChEA3 tissue library, cervix

Content: genes co-expressed with the factor in samples of this tissue

Co-expressed genes (300):
LINGO4, LENEP, RP11-597M17.3, DDX11L1, SYNPO, PLD4, RP11-561N12.8, METTL22, RP11-216N14.5, TUBB8P1, RIMS1, CAMTA2, FLAD1, COL9A3, GPD1, KRT87P, DNAAF8, ANKRD29, BCAN, ATP4B, RP11-241M13.2, MTHFSD, RP11-597M17.2, ACP4, PHYKPL,
PPARGC1B, MECR, C11orf16, TLE3, TTC7A, TRABD2A, CHTOP, PSMD8P1, C9orf50, NLE1, RP11-447H19.4, ERGIC1, AMER1, GSTZ1, JDP2, JADE2, RP11-61G24.1, RPL7L1P3, RP11-627K11.3, APOBEC2, LINC02693, ZNF398, VPS4A, TSKU, TUBG1P,
POLL, C8orf74, ZNF415P1, STC2, PHGDH, CSNK1D, ZNF740, TCOF1, H1-8, AMD1P3, COBL, GEMIN4, ITM2BP1, ZNF687, SMUG1, KAZALD1, RXFP4, CTRB2, SDHA, POLR3KP2, CARS2, GRAMD1B, AACSP1, KNOP1, SVOPL,
AFAP1, ACTL10, SLC35C1, HNRNPA3P11, ZNF526, RP11-12A20.12, CPSF4, S100G, SPECC1, ZNF142, NECAB3, CEACAM19, ARHGEF2, HSD17B1, PLEKHH1, ZNF646, ENPP7, BACE2, C15orf62, RP11-129O7.2, POGK, RPRD2, RMND5B, ACSBG2, MEPCE,
TRABD2B, ALX4, CIMIP7, NKAIN4, MAP3K12, ACBD6, HSPA8P3, P4HA3, GSE1, LPCAT1, HCRTR1, SUGP1, NODAL, RP11-359B20.1, ZNF346, ZBTB35, CLK3, YARS1, PAX6, ZNF445, PI4KB, LOXL3, GS1-214D18.3, CTC-461H2.2, MTUS2,
TMCO6, STAC3, MED22, DELE1, INTS3, TRIM24, COG1, RP11-190A12.7, CYP2F1, SNX32, SOX10, MPI, PHF12, PHKG1, RP11-1110J8.1, RP11-539E17.3, VWA5B2, AC092570.1, SH2D4A, GCDH, ACOT8, GPATCH4, SUMO2P18, HM13, PCDH17,
GHRH, DRC2, CHRNA9, SPATA12, CLPB, LARS2, FAHD2A, MYC, DDX11L8, P4HTM, GOSR2, DCPS, CHAC1, SHMT2, RP11-252I14.1, HOMEZ, SCARA5, POLR1A, MRPS30, DNAJA3, MKRN2OS, BAG1, KATNAL2, WASH5P, ZNF544,
C20orf144, PRSS53, RP5-1120P11.4, SORBS2, LHX4, ZP1, MYRF, ACSF3, ATXN7L1, RPL12P18, ZNF76, TRPC7, KIAA1549, PCK2, RP11-15P13.1, ADARB2, KSR1, BCOR, XXYLT1, RP11-823P9.3, RP11-483M24.2, SETDB1, TMPRSS9, GCNT2, WDR25,
RP11-720N19.1, HOXC9, RP11-157L3.9, EGFLAM, IGHMBP2, CLTCL1, ASIP, ZIC5, RIMS4, OGG1, TRIM27, SLC22A5, CPSF7, TRAF2, RP5-1065J22.4, SMG9, CSTPP1, KCNJ9, PRMT2IP, AMT, AC017028.1, KRT86, SCUBE3, ARHGAP17, ANKH,
RP11-115P21.1, RP11-429A20.2, PRR3, GRAPL, RPL39P38, TNS2, INHBE, ACY1, AC006028.11, TRIM35, MTARC1, NECAP1P2, RPUSD3, AMBRA1, DCAF13P2, NPRL3, SPATA46, COXFA4L2, DAB2, SART3, SLC7A10, RTL10, POLR3D, UBAP2L, COA1,
OBSCN-AS1, CD19, AC009014.3, POLR3E, NAALADL1, SLC27A1, TRIM7, AC012512.1, AKR1B15, ZNF609, CREB3L2, SIK2, SLC35H1, POC1A, RP11-163E9.1, EXOC3, TAMM41, MTG2, SPRYD4, OSBPL10, LHX3, CHAF1A, DENND4B, TYRO3, LRRC75A,
ERVFRD-1, ADGRD1, COG8, SPIRE2, NFX1, DROSHA, RP11-546B8.6, MOCOS, POFUT3, RP11-603J24.7, NCAPD3, RFT1, PCDH12, JADE1, MACROH2A1, ADIG, HEATR9, IGSF23, MTCYBP3, PEDS1, SRRM5, SPATA31H1, SLC9A5, TBL2, IGF2BP1
